# PGR (progesterone receptor) (part 4 of 14)

Organism: Homo sapiens
Source: GTRD 20.06
Method: at least one ChIP-seq meta-cluster of the factor in the promoter, -1000 to +100 bp from the transcription start site

Bound genes, continued:
DNASE2, DNASE2B, DND1, DNER, DNHD1, DNLZ, DNM1, DNM1L, DNM1P17, DNM1P33, DNM1P46, DNM1P47, DNM1P49, DNM2, DNM3, DNMBP, DNMBP-AS1, DNMT1, DNMT3A, DNMT3B, DNMT3L, DNPEP, DNPEP-AS1, DNPH1, DNTT,
DNTTIP1, DNTTIP2, DOC2A, DOC2B, DOCK1, DOCK10, DOCK11, DOCK11P1, DOCK2, DOCK3, DOCK4, DOCK5, DOCK6, DOCK7, DOCK7-DT, DOCK8, DOCK9, DOHH, DOK1, DOK2, DOK3, DOK4, DOK5, DOK6, DOK7,
DOLK, DOLPP1, DONSON, DONSONP1, DOP1A, DOP1B, DORIP1, DOT1L, DPAGT1, DPCD, DPEP1, DPEP2, DPEP2NB, DPEP3, DPF1, DPF2, DPF3, DPH1, DPH2, DPH3, DPH3P2, DPH5, DPH5-DT, DPH6, DPH6-DT,
DPH7, DPM1, DPM2, DPM3, DPP10, DPP10-AS1, DPP3, DPP4, DPP6, DPP7, DPP8, DPP9, DPP9-AS1, DPPA2, DPPA4, DPPA5, DPPA5P2, DPT, DPY19L1, DPY19L2, DPY19L2P1, DPY19L2P2, DPY19L2P3, DPY19L2P4, DPY19L2P5,
DPY19L3, DPY19L3-DT, DPY19L4, DPY30, DPYD, DPYS, DPYSL2, DPYSL3, DPYSL4, DPYSL5, DQX1, DR1, DRAM1, DRAM1-AS1, DRAM2, DRAP1, DRAXIN, DRC1, DRC10, DRC11, DRC11L, DRC12, DRC2, DRC3, DRC4,
DRC5, DRC7, DRC8, DRC9, DRD1, DRD2, DRD3, DRD4, DRG1, DRG2, DRGX, DRICH1, DROSHA, DRP2, DSC2, DSC3, DSCAM, DSCAM-AS1, DSCAML1, DSCC1, DSCR10, DSCR4, DSCR8, DSCR9, DSE,
DSEL, DSEL-AS1, DSG1, DSG1-AS1, DSG2, DSN1, DSP, DSP-AS1, DST, DSTN, DSTNP2, DSTNP3, DSTYK, DTD1, DTD1-AS1, DTD2, DTHD1, DTL, DTNA, DTNB, DTNBP1, DTWD1, DTWD1P1, DTWD2, DTX1,
DTX2, DTX2P1-UPK3BP1-PMS2P11, DTX3, DTX3L, DTX4, DTYMK, DUBR, DUOX1, DUOX2, DUOXA1, DUOXA2, DUS1L, DUS2, DUS3L, DUS4L, DUSP1, DUSP10, DUSP11, DUSP12, DUSP13B, DUSP14, DUSP15, DUSP16, DUSP18, DUSP19,
DUSP2, DUSP21, DUSP22, DUSP23, DUSP26, DUSP28, DUSP29, DUSP3, DUSP4, DUSP5, DUSP6, DUSP7, DUSP8, DUSP9, DUT, DUT-AS1, DUTP3, DUTP6, DUTP7, DUX4, DUX4L16, DUX4L17, DUX4L18, DUX4L26, DUX4L27,
DUX4L33, DUX4L34, DUX4L37, DUX4L45, DUX4L47, DUXB, DVL1, DVL2, DVL3, DXO, DYDC1, DYDC2, DYM, DYNC1H1, DYNC1I1, DYNC1I2, DYNC1LI1, DYNC1LI2, DYNC1LI2-DT, DYNC2H1, DYNC2I1, DYNC2I2, DYNC2LI1, DYNLL1, DYNLL1P6,
DYNLL2, DYNLL2-DT, DYNLRB1, DYNLRB2, DYNLT1, DYNLT2, DYNLT2B, DYNLT3, DYNLT4, DYNLT5, DYRK1A, DYRK1B, DYRK2, DYRK3, DYRK3-AS1, DYRK4, DYSF, DZANK1, DZIP1, DZIP1L, DZIP3, E2F1, E2F2, E2F3, E2F4,
E2F5, E2F6, E2F7, E2F8, E4F1, EAF1, EAF2, EAPP, EARS2, EBAG9, EBAG9P1, EBF1, EBF2, EBF3, EBF4, EBI3, EBLN3P, EBNA1BP2, EBP, EBPL, ECD, ECE1, ECE1-AS1, ECE2, ECEL1,
ECEL1P2, ECH1, ECHDC1, ECHDC2, ECHDC3, ECHS1, ECI1, ECI1-AS1, ECI2, ECI2-DT, ECM1, ECM2, ECPAS, ECRG4, ECSCR, ECSIT, ECT2, ECT2L, EDA, EDAR, EDARADD, EDC3, EDC4, EDDM13, EDDM3B,
EDEM1, EDEM2, EDEM3, EDF1, EDIL3, EDIL3-DT, EDN1, EDN2, EDN3, EDNRA, EDNRB, EDRF1, EDRF1-DT, EEA1, EED, EEF1A1, EEF1A1P16, EEF1A1P20, EEF1A1P23, EEF1A1P25, EEF1A1P36, EEF1A1P4, EEF1A1P45, EEF1A1P8, EEF1A2,
EEF1AKMT1, EEF1AKMT2, EEF1AKMT3, EEF1B2, EEF1B2P2, EEF1B2P5, EEF1B2P7, EEF1B2P8, EEF1D, EEF1DP4, EEF1DP5, EEF1DP6, EEF1E1, EEF1G, EEF1GP7, EEF2, EEF2K, EEF2KMT, EEFSEC, EEIG1, EEIG2, EEPD1, EFCAB10, EFCAB10-AS1, EFCAB11,
EFCAB12, EFCAB13, EFCAB14, EFCAB14-AS1, EFCAB3, EFCAB5, EFCAB6, EFCAB6-DT, EFCAB7, EFCAB8, EFCAB9, EFCC1, EFEMP1, EFEMP2, EFHB, EFHC1, EFHC2, EFHD1, EFHD2, EFL1, EFNA1, EFNA2, EFNA3, EFNA4, EFNA4-EFNA3,
EFNA5, EFNB1, EFNB2, EFNB3, EFR3A, EFR3B, EFS, EFTUD2, EGF, EGFL6, EGFL7, EGFL8, EGFLAM, EGFLAM-AS4, EGFLAM-AS5, EGFR, EGFR-AS1, EGLN1, EGLN2, EGLN3, EGOT, EGR1, EGR2, EGR3, EGR4,
EHBP1, EHBP1-AS1, EHBP1L1, EHD1, EHD2, EHD3, EHD4, EHD4-AS1, EHF, EHHADH, EHHADH-AS1, EHMT1, EHMT2, EHMT2-AS1, EI24, EI24P1, EI24P6, EID1, EID2, EID2B, EID3, EIF1, EIF1AD, EIF1AX, EIF1AXP2,
EIF1B, EIF1P4, EIF2A, EIF2AK1, EIF2AK1P1, EIF2AK2, EIF2AK3, EIF2AK3-DT, EIF2AK4, EIF2AP1, EIF2AP4, EIF2B1, EIF2B2, EIF2B3, EIF2B4, EIF2B5, EIF2D, EIF2S1, EIF2S2, EIF2S3, EIF2S3B, EIF2S3P1, EIF3A, EIF3B, EIF3D,
EIF3E, EIF3EP3, EIF3EP4, EIF3F, EIF3FP3, EIF3G, EIF3H, EIF3I, EIF3J, EIF3J-DT, EIF3K, EIF3L, EIF3LP1, EIF3LP2, EIF3M, EIF4A1, EIF4A1P12, EIF4A1P7, EIF4A2, EIF4A2P5, EIF4A3, EIF4B, EIF4BP4, EIF4E, EIF4E1B,
EIF4E2, EIF4E3, EIF4EBP1, EIF4EBP2, EIF4EBP3, EIF4ENIF1, EIF4EP4, EIF4G1, EIF4G2, EIF4G3, EIF4H, EIF5, EIF5A, EIF5A2, EIF5AL1, EIF5B, EIF6, EIPR1, ELAC1, ELAC2, ELANE, ELAPOR1, ELAPOR2, ELAVL1, ELAVL2,
ELAVL3, ELAVL4, ELF1, ELF2, ELF3, ELF4, ELF5, ELFN1, ELFN1-AS1, ELFN2, ELK1, ELK1P1, ELK3, ELK4, ELL, ELL2, ELL3, ELMO1, ELMO1-AS1, ELMO2, ELMO2P1, ELMO3, ELMOD1, ELMOD2, ELMOD3,
ELN, ELN-AS1, ELOA, ELOA-AS1, ELOA2, ELOB, ELOBP1, ELOBP2, ELOC, ELOCP22, ELOCP24, ELOF1, ELOVL1, ELOVL2, ELOVL2-AS1, ELOVL3, ELOVL4, ELOVL5, ELOVL6, ELOVL7, ELP1, ELP2, ELP3, ELP4, ELP5,
ELP6, ELSPBP1, EMB, EMBP1, EMC1, EMC1-AS1, EMC10, EMC2, EMC3, EMC4, EMC6, EMC7, EMC8, EMC9, EMCN, EMD, EME1, EME2, EMG1, EMG1-1, EMID1, EMILIN1, EMILIN2, EMILIN3, EML1,
EML2, EML2-AS1, EML3, EML4, EML4-AS1, EML5, EML6, EMP1, EMP2, EMP3, EMSY, EMSY-DT, EMX1, EMX2, EMX2OS, EN1, EN2, EN2-DT, ENAH, ENAHP1, ENAM, ENC1, ENDOD1, ENDOG, ENDOU,
ENDOV, ENG, ENGASE, ENHO, ENKD1, ENKUR, ENO1, ENO1-AS1, ENO1P1, ENO2, ENO3, ENO4, ENOPH1, ENOSF1, ENOX1, ENOX2, ENPEP, ENPP1, ENPP2, ENPP3, ENPP4, ENPP5, ENPP6, ENPP7, ENPP7P10,
ENPP7P2, ENPP7P7, ENSA, ENSG00000004866, ENSG00000063587, ENSG00000064489, ENSG00000069712, ENSG00000093100, ENSG00000100101, ENSG00000103200, ENSG00000103472, ENSG00000103832, ENSG00000105793, ENSG00000105889, ENSG00000105988, ENSG00000106540, ENSG00000108442, ENSG00000108516, ENSG00000108958, ENSG00000111671, ENSG00000111780, ENSG00000111850, ENSG00000112541, ENSG00000115239, ENSG00000116957,
ENSG00000118990, ENSG00000119660, ENSG00000119812, ENSG00000120341, ENSG00000120709, ENSG00000122043, ENSG00000122872, ENSG00000123009, ENSG00000123870, ENSG00000124097, ENSG00000124224, ENSG00000124593, ENSG00000125385, ENSG00000125514, ENSG00000125695, ENSG00000126861, ENSG00000128692, ENSG00000130703, ENSG00000131152, ENSG00000131885, ENSG00000132204, ENSG00000132832, ENSG00000133808, ENSG00000133961, ENSG00000137843,
ENSG00000139323, ENSG00000139656, ENSG00000140650, ENSG00000141858, ENSG00000141979, ENSG00000142539, ENSG00000144158, ENSG00000144455, ENSG00000144785, ENSG00000145075, ENSG00000145391, ENSG00000145835, ENSG00000145979, ENSG00000146147, ENSG00000146521, ENSG00000148362, ENSG00000149557, ENSG00000151067, ENSG00000151327, ENSG00000151611, ENSG00000152926, ENSG00000154874, ENSG00000155070, ENSG00000156273, ENSG00000157021,
ENSG00000158169, ENSG00000158747, ENSG00000159216, ENSG00000159239, ENSG00000159247, ENSG00000159712, ENSG00000162685, ENSG00000162840, ENSG00000163156, ENSG00000163602, ENSG00000164053, ENSG00000164393, ENSG00000164616, ENSG00000165121, ENSG00000166104, ENSG00000166272, ENSG00000166848, ENSG00000166984, ENSG00000167774, ENSG00000167807, ENSG00000168630, ENSG00000168746, ENSG00000168852, ENSG00000169075, ENSG00000169084,
ENSG00000169093, ENSG00000169253, ENSG00000170089, ENSG00000170647, ENSG00000170919, ENSG00000171483, ENSG00000171570, ENSG00000171714, ENSG00000172014, ENSG00000172799, ENSG00000172971, ENSG00000172974, ENSG00000173366, ENSG00000173867, ENSG00000174028, ENSG00000174403, ENSG00000174408, ENSG00000174678, ENSG00000174680, ENSG00000174840, ENSG00000174977, ENSG00000175170, ENSG00000175604, ENSG00000175741, ENSG00000175779,
ENSG00000176043, ENSG00000176124, ENSG00000176183, ENSG00000176222, ENSG00000176243, ENSG00000176289, ENSG00000176343, ENSG00000176510, ENSG00000176659, ENSG00000176700, ENSG00000176857, ENSG00000176912, ENSG00000176933, ENSG00000176998, ENSG00000177173, ENSG00000177197, ENSG00000177261, ENSG00000177337, ENSG00000177418, ENSG00000177447, ENSG00000177738, ENSG00000177770, ENSG00000177776, ENSG00000177822, ENSG00000177855,
ENSG00000178082, ENSG00000178636, ENSG00000178660, ENSG00000178836, ENSG00000178882, ENSG00000179038, ENSG00000179082, ENSG00000179141, ENSG00000179277, ENSG00000179342, ENSG00000179362, ENSG00000179420, ENSG00000180015, ENSG00000180071, ENSG00000180105, ENSG00000180172, ENSG00000180189, ENSG00000180221, ENSG00000180385, ENSG00000180581, ENSG00000180867, ENSG00000181097, ENSG00000181101, ENSG00000181135, ENSG00000181222,
ENSG00000181355, ENSG00000181511, ENSG00000181741, ENSG00000181977, ENSG00000182000, ENSG00000182057, ENSG00000182109, ENSG00000182257, ENSG00000182347, ENSG00000182351, ENSG00000182621, ENSG00000182625, ENSG00000182722, ENSG00000182814, ENSG00000182912, ENSG00000182921, ENSG00000183055, ENSG00000183239, ENSG00000183308, ENSG00000183514, ENSG00000183586, ENSG00000183663, ENSG00000183674, ENSG00000184012, ENSG00000184068,
ENSG00000184188, ENSG00000184220, ENSG00000184414, ENSG00000184423, ENSG00000184523, ENSG00000184612, ENSG00000185041, ENSG00000185074, ENSG00000185087, ENSG00000185168, ENSG00000185221, ENSG00000185834, ENSG00000185960, ENSG00000186047, ENSG00000186184, ENSG00000186301, ENSG00000186369, ENSG00000186448, ENSG00000186493, ENSG00000186543, ENSG00000186676, ENSG00000186704, ENSG00000186854, ENSG00000187172, ENSG00000187481,
ENSG00000187536, ENSG00000187653, ENSG00000187695, ENSG00000187812, ENSG00000187952, ENSG00000188002, ENSG00000188086, ENSG00000188185, ENSG00000188223, ENSG00000188365, ENSG00000188459, ENSG00000188477, ENSG00000188646, ENSG00000188828, ENSG00000188850, ENSG00000189423, ENSG00000196096, ENSG00000196205, ENSG00000196295, ENSG00000196390, ENSG00000196395, ENSG00000196593, ENSG00000196605, ENSG00000196661, ENSG00000196741,
ENSG00000196826, ENSG00000196951, ENSG00000197099, ENSG00000197182, ENSG00000197185, ENSG00000197214, ENSG00000197376, ENSG00000197445, ENSG00000197536, ENSG00000197582, ENSG00000197670, ENSG00000197692, ENSG00000197744, ENSG00000197912, ENSG00000197943, ENSG00000198106, ENSG00000198211, ENSG00000198454, ENSG00000198526, ENSG00000198580, ENSG00000198618, ENSG00000198788, ENSG00000198923, ENSG00000198948, ENSG00000199319,
ENSG00000199415, ENSG00000199523, ENSG00000199730, ENSG00000199815, ENSG00000199883, ENSG00000199927, ENSG00000199975, ENSG00000200084, ENSG00000200091, ENSG00000200243, ENSG00000200312, ENSG00000200570, ENSG00000200649, ENSG00000200895, ENSG00000201010, ENSG00000201078, ENSG00000201423, ENSG00000201428, ENSG00000201458, ENSG00000201581, ENSG00000201583, ENSG00000201592, ENSG00000201827, ENSG00000202093, ENSG00000202099,
ENSG00000202217, ENSG00000202249, ENSG00000202260, ENSG00000202344, ENSG00000202360, ENSG00000202512, ENSG00000203307, ENSG00000203321, ENSG00000203363, ENSG00000203387, ENSG00000203397, ENSG00000203414, ENSG00000203435, ENSG00000203441, ENSG00000203497, ENSG00000203546, ENSG00000203616, ENSG00000203648, ENSG00000203706, ENSG00000203709, ENSG00000203761, ENSG00000203804, ENSG00000204003, ENSG00000204011, ENSG00000204031,
ENSG00000204053, ENSG00000204055, ENSG00000204060, ENSG00000204071, ENSG00000204072, ENSG00000204121, ENSG00000204188, ENSG00000204253, ENSG00000204352, ENSG00000204403, ENSG00000204422, ENSG00000204429, ENSG00000204434, ENSG00000204529, ENSG00000204584, ENSG00000204652, ENSG00000204685, ENSG00000204709, ENSG00000204791, ENSG00000204860, ENSG00000204872, ENSG00000204894, ENSG00000204904, ENSG00000205018, ENSG00000205312,
ENSG00000205360, ENSG00000205361, ENSG00000205414, ENSG00000205424, ENSG00000205452, ENSG00000205464, ENSG00000205488, ENSG00000205534, ENSG00000205579, ENSG00000205622, ENSG00000205682, ENSG00000205716, ENSG00000205754, ENSG00000205794, ENSG00000205955, ENSG00000205971, ENSG00000206090, ENSG00000206120, ENSG00000206144, ENSG00000206145, ENSG00000206168, ENSG00000206417, ENSG00000206549, ENSG00000206702, ENSG00000206828,
ENSG00000206854, ENSG00000211673, ENSG00000211683, ENSG00000211808, ENSG00000212127, ENSG00000212371, ENSG00000212555, ENSG00000212717, ENSG00000212743, ENSG00000212769, ENSG00000212961, ENSG00000212978, ENSG00000213003, ENSG00000213014, ENSG00000213016, ENSG00000213018, ENSG00000213025, ENSG00000213026, ENSG00000213028, ENSG00000213036, ENSG00000213045, ENSG00000213050, ENSG00000213060, ENSG00000213061, ENSG00000213067,
ENSG00000213073, ENSG00000213076, ENSG00000213078, ENSG00000213080, ENSG00000213082, ENSG00000213087, ENSG00000213089, ENSG00000213118, ENSG00000213120, ENSG00000213122, ENSG00000213126, ENSG00000213133, ENSG00000213137, ENSG00000213148, ENSG00000213149, ENSG00000213150, ENSG00000213153, ENSG00000213159, ENSG00000213160, ENSG00000213174, ENSG00000213184, ENSG00000213189, ENSG00000213197, ENSG00000213201, ENSG00000213204,
ENSG00000213205, ENSG00000213209, ENSG00000213212, ENSG00000213216, ENSG00000213228, ENSG00000213232, ENSG00000213234, ENSG00000213236, ENSG00000213262, ENSG00000213277, ENSG00000213279, ENSG00000213297, ENSG00000213328, ENSG00000213331, ENSG00000213332, ENSG00000213344, ENSG00000213362, ENSG00000213368, ENSG00000213376, ENSG00000213383, ENSG00000213386, ENSG00000213409, ENSG00000213430, ENSG00000213433, ENSG00000213434,
ENSG00000213438, ENSG00000213440, ENSG00000213450, ENSG00000213452, ENSG00000213453, ENSG00000213483, ENSG00000213484, ENSG00000213489, ENSG00000213513, ENSG00000213514, ENSG00000213525, ENSG00000213530, ENSG00000213549, ENSG00000213560, ENSG00000213590, ENSG00000213594, ENSG00000213601, ENSG00000213604, ENSG00000213605, ENSG00000213612, ENSG00000213630, ENSG00000213642, ENSG00000213650, ENSG00000213667, ENSG00000213673,
ENSG00000213690, ENSG00000213697, ENSG00000213703, ENSG00000213711, ENSG00000213721, ENSG00000213724, ENSG00000213730, ENSG00000213731, ENSG00000213735, ENSG00000213740, ENSG00000213761, ENSG00000213763, ENSG00000213770, ENSG00000213778, ENSG00000213783, ENSG00000213786, ENSG00000213857, ENSG00000213866, ENSG00000213875, ENSG00000213885, ENSG00000213888, ENSG00000213904, ENSG00000213959, ENSG00000213964, ENSG00000213981,
ENSG00000213985, ENSG00000213999, ENSG00000214003, ENSG00000214009, ENSG00000214018, ENSG00000214031, ENSG00000214041, ENSG00000214045, ENSG00000214077, ENSG00000214106, ENSG00000214121, ENSG00000214125, ENSG00000214132, ENSG00000214141, ENSG00000214145, ENSG00000214161, ENSG00000214189, ENSG00000214190, ENSG00000214200, ENSG00000214210, ENSG00000214222, ENSG00000214264, ENSG00000214265, ENSG00000214266, ENSG00000214269,
ENSG00000214288, ENSG00000214289, ENSG00000214298, ENSG00000214301, ENSG00000214322, ENSG00000214330, ENSG00000214347, ENSG00000214369, ENSG00000214433, ENSG00000214439, ENSG00000214455, ENSG00000214460, ENSG00000214465, ENSG00000214525, ENSG00000214533, ENSG00000214546, ENSG00000214549, ENSG00000214559, ENSG00000214581, ENSG00000214584, ENSG00000214593, ENSG00000214646, ENSG00000214659, ENSG00000214669, ENSG00000214743,
ENSG00000214759, ENSG00000214796, ENSG00000214812, ENSG00000214815, ENSG00000214820, ENSG00000214825, ENSG00000214826, ENSG00000214843, ENSG00000214867, ENSG00000214869, ENSG00000214875, ENSG00000214880, ENSG00000214881, ENSG00000214886, ENSG00000214888, ENSG00000214889, ENSG00000214890, ENSG00000214900, ENSG00000214973, ENSG00000214976, ENSG00000215006, ENSG00000215023, ENSG00000215034, ENSG00000215057, ENSG00000215067,
ENSG00000215110, ENSG00000215117, ENSG00000215146, ENSG00000215154, ENSG00000215156, ENSG00000215158, ENSG00000215165, ENSG00000215177, ENSG00000215179, ENSG00000215184, ENSG00000215199, ENSG00000215210, ENSG00000215223, ENSG00000215237, ENSG00000215283, ENSG00000215288, ENSG00000215296, ENSG00000215304, ENSG00000215311, ENSG00000215317, ENSG00000215349, ENSG00000215353, ENSG00000215367, ENSG00000215368, ENSG00000215380,
ENSG00000215409, ENSG00000215440, ENSG00000215447, ENSG00000215448, ENSG00000215452, ENSG00000215464, ENSG00000215477, ENSG00000215478, ENSG00000215483, ENSG00000215486, ENSG00000215493, ENSG00000215512, ENSG00000215546, ENSG00000215562, ENSG00000215571, ENSG00000215572, ENSG00000215720, ENSG00000215734, ENSG00000215765, ENSG00000215790, ENSG00000215802, ENSG00000215811, ENSG00000215838, ENSG00000215840, ENSG00000215871,
ENSG00000215878, ENSG00000215900, ENSG00000215905, ENSG00000215909, ENSG00000216307, ENSG00000216324, ENSG00000216331, ENSG00000216352, ENSG00000216364, ENSG00000216378, ENSG00000216425, ENSG00000216439, ENSG00000216519, ENSG00000216523, ENSG00000216621, ENSG00000216624, ENSG00000216657, ENSG00000216663, ENSG00000216676, ENSG00000216687, ENSG00000216723, ENSG00000216740, ENSG00000216753, ENSG00000216775, ENSG00000216813,
ENSG00000216835, ENSG00000216906, ENSG00000217027, ENSG00000217041, ENSG00000217094, ENSG00000217135, ENSG00000217268, ENSG00000217314, ENSG00000217330, ENSG00000217331, ENSG00000217372, ENSG00000217408, ENSG00000217416, ENSG00000217447, ENSG00000217557, ENSG00000217566, ENSG00000217585, ENSG00000217624, ENSG00000217643, ENSG00000217680, ENSG00000217746, ENSG00000217776, ENSG00000217783, ENSG00000217786, ENSG00000217801,
ENSG00000217805, ENSG00000217824, ENSG00000217825, ENSG00000217862, ENSG00000217878, ENSG00000217897, ENSG00000217950, ENSG00000218018, ENSG00000218027, ENSG00000218048, ENSG00000218073, ENSG00000218175, ENSG00000218180, ENSG00000218198, ENSG00000218213, ENSG00000218226, ENSG00000218261, ENSG00000218274, ENSG00000218283, ENSG00000218313, ENSG00000218350, ENSG00000218363, ENSG00000218418, ENSG00000218459, ENSG00000218475,
ENSG00000218502, ENSG00000218586, ENSG00000218617, ENSG00000218672, ENSG00000218748, ENSG00000218749, ENSG00000218803, ENSG00000218868, ENSG00000218890, ENSG00000218902, ENSG00000218976, ENSG00000218980, ENSG00000219027, ENSG00000219088, ENSG00000219150, ENSG00000219159, ENSG00000219163, ENSG00000219190, ENSG00000219222, ENSG00000219273, ENSG00000219274, ENSG00000219280, ENSG00000219294, ENSG00000219314, ENSG00000219368,
ENSG00000219487, ENSG00000219491, ENSG00000219507, ENSG00000219529, ENSG00000219532, ENSG00000219553, ENSG00000219565, ENSG00000219575, ENSG00000219604, ENSG00000219681, ENSG00000219682, ENSG00000219700, ENSG00000219702, ENSG00000219703, ENSG00000219758, ENSG00000219891, ENSG00000219926, ENSG00000219992, ENSG00000219993, ENSG00000220125, ENSG00000220139, ENSG00000220157, ENSG00000220256, ENSG00000220267, ENSG00000220343,
ENSG00000220347, ENSG00000220378, ENSG00000220412, ENSG00000220483, ENSG00000220506, ENSG00000220583, ENSG00000220585, ENSG00000220614, ENSG00000220635, ENSG00000220643, ENSG00000220660, ENSG00000220666, ENSG00000220734, ENSG00000220739, ENSG00000220804, ENSG00000220884, ENSG00000220908, ENSG00000220960, ENSG00000220986, ENSG00000221031, ENSG00000221514, ENSG00000221562, ENSG00000221571, ENSG00000221753, ENSG00000221857,
ENSG00000221879, ENSG00000221891, ENSG00000221990, ENSG00000222005, ENSG00000222438, ENSG00000222439, ENSG00000222449, ENSG00000222604, ENSG00000222744, ENSG00000222895, ENSG00000222974, ENSG00000223006, ENSG00000223039, ENSG00000223117, ENSG00000223118, ENSG00000223282, ENSG00000223349, ENSG00000223375, ENSG00000223377, ENSG00000223393, ENSG00000223396, ENSG00000223398, ENSG00000223401, ENSG00000223403, ENSG00000223416,
ENSG00000223428, ENSG00000223433, ENSG00000223452, ENSG00000223455, ENSG00000223458, ENSG00000223470, ENSG00000223473, ENSG00000223475, ENSG00000223476, ENSG00000223478, ENSG00000223485, ENSG00000223488, ENSG00000223495, ENSG00000223503, ENSG00000223505, ENSG00000223508, ENSG00000223509, ENSG00000223514, ENSG00000223519, ENSG00000223538, ENSG00000223539, ENSG00000223546, ENSG00000223559, ENSG00000223571, ENSG00000223595,
ENSG00000223617, ENSG00000223621, ENSG00000223635, ENSG00000223646, ENSG00000223650, ENSG00000223653, ENSG00000223657, ENSG00000223669, ENSG00000223672, ENSG00000223679, ENSG00000223714, ENSG00000223716, ENSG00000223723, ENSG00000223724, ENSG00000223725, ENSG00000223734, ENSG00000223741, ENSG00000223745, ENSG00000223749, ENSG00000223768, ENSG00000223774, ENSG00000223782, ENSG00000223791, ENSG00000223797, ENSG00000223799,
ENSG00000223803, ENSG00000223804, ENSG00000223813, ENSG00000223836, ENSG00000223841, ENSG00000223843, ENSG00000223873, ENSG00000223880, ENSG00000223884, ENSG00000223890, ENSG00000223896, ENSG00000223897, ENSG00000223899, ENSG00000223908, ENSG00000223910, ENSG00000223935, ENSG00000223946, ENSG00000223948, ENSG00000223965, ENSG00000223982, ENSG00000223986, ENSG00000223993, ENSG00000224014, ENSG00000224027, ENSG00000224031,
ENSG00000224032, ENSG00000224039, ENSG00000224040, ENSG00000224043, ENSG00000224063, ENSG00000224066, ENSG00000224067, ENSG00000224069, ENSG00000224078, ENSG00000224079, ENSG00000224080, ENSG00000224086, ENSG00000224087, ENSG00000224093, ENSG00000224094, ENSG00000224097, ENSG00000224100, ENSG00000224110, ENSG00000224129, ENSG00000224155, ENSG00000224157, ENSG00000224167, ENSG00000224172, ENSG00000224187, ENSG00000224192,
ENSG00000224204, ENSG00000224207, ENSG00000224235, ENSG00000224238, ENSG00000224260, ENSG00000224273, ENSG00000224277, ENSG00000224302, ENSG00000224307, ENSG00000224309, ENSG00000224311, ENSG00000224318, ENSG00000224321, ENSG00000224322, ENSG00000224324, ENSG00000224334, ENSG00000224337, ENSG00000224341, ENSG00000224358, ENSG00000224361, ENSG00000224365, ENSG00000224366, ENSG00000224367, ENSG00000224388, ENSG00000224407,
ENSG00000224411, ENSG00000224412, ENSG00000224415, ENSG00000224418, ENSG00000224426, ENSG00000224427, ENSG00000224431, ENSG00000224441, ENSG00000224447, ENSG00000224448, ENSG00000224458, ENSG00000224459, ENSG00000224463, ENSG00000224466, ENSG00000224467, ENSG00000224476, ENSG00000224479, ENSG00000224486, ENSG00000224497, ENSG00000224505, ENSG00000224535, ENSG00000224540, ENSG00000224547, ENSG00000224553, ENSG00000224555,
ENSG00000224565, ENSG00000224579, ENSG00000224584, ENSG00000224604, ENSG00000224611, ENSG00000224614, ENSG00000224616, ENSG00000224620, ENSG00000224629, ENSG00000224632, ENSG00000224637, ENSG00000224647, ENSG00000224653, ENSG00000224656, ENSG00000224662, ENSG00000224666, ENSG00000224667, ENSG00000224669, ENSG00000224671, ENSG00000224677, ENSG00000224680, ENSG00000224689, ENSG00000224700, ENSG00000224713, ENSG00000224723,
ENSG00000224727, ENSG00000224728, ENSG00000224751, ENSG00000224758, ENSG00000224761, ENSG00000224764, ENSG00000224769, ENSG00000224786, ENSG00000224795, ENSG00000224806, ENSG00000224807, ENSG00000224808, ENSG00000224825, ENSG00000224826, ENSG00000224829, ENSG00000224834, ENSG00000224836, ENSG00000224851, ENSG00000224854, ENSG00000224856, ENSG00000224861, ENSG00000224864, ENSG00000224886, ENSG00000224887, ENSG00000224888,
ENSG00000224896, ENSG00000224897, ENSG00000224908, ENSG00000224911, ENSG00000224916, ENSG00000224927, ENSG00000224943, ENSG00000224948, ENSG00000224962, ENSG00000224963, ENSG00000224967, ENSG00000224971, ENSG00000224987, ENSG00000224988, ENSG00000225011, ENSG00000225026, ENSG00000225027, ENSG00000225028, ENSG00000225039, ENSG00000225046, ENSG00000225053, ENSG00000225067, ENSG00000225076, ENSG00000225078, ENSG00000225099,
ENSG00000225112, ENSG00000225122, ENSG00000225125, ENSG00000225126, ENSG00000225138, ENSG00000225156, ENSG00000225169, ENSG00000225170, ENSG00000225173, ENSG00000225185, ENSG00000225194, ENSG00000225205, ENSG00000225216, ENSG00000225226, ENSG00000225234, ENSG00000225238, ENSG00000225240, ENSG00000225259, ENSG00000225264, ENSG00000225275, ENSG00000225282, ENSG00000225297, ENSG00000225302, ENSG00000225328, ENSG00000225329,
ENSG00000225336, ENSG00000225344, ENSG00000225347, ENSG00000225358, ENSG00000225360, ENSG00000225365, ENSG00000225369, ENSG00000225371, ENSG00000225386, ENSG00000225387, ENSG00000225392, ENSG00000225398, ENSG00000225402, ENSG00000225407, ENSG00000225413, ENSG00000225415, ENSG00000225422, ENSG00000225442, ENSG00000225446, ENSG00000225455, ENSG00000225463, ENSG00000225473, ENSG00000225496, ENSG00000225506, ENSG00000225507,
ENSG00000225510, ENSG00000225511, ENSG00000225513, ENSG00000225521, ENSG00000225530, ENSG00000225531, ENSG00000225558, ENSG00000225580, ENSG00000225585, ENSG00000225603, ENSG00000225638, ENSG00000225639, ENSG00000225640, ENSG00000225642, ENSG00000225652, ENSG00000225675, ENSG00000225681, ENSG00000225690, ENSG00000225693, ENSG00000225695, ENSG00000225712, ENSG00000225719, ENSG00000225727, ENSG00000225742, ENSG00000225745,
ENSG00000225746, ENSG00000225762, ENSG00000225770, ENSG00000225774, ENSG00000225779, ENSG00000225806, ENSG00000225807, ENSG00000225808, ENSG00000225813, ENSG00000225827, ENSG00000225832, ENSG00000225850, ENSG00000225857, ENSG00000225864, ENSG00000225869, ENSG00000225870, ENSG00000225871, ENSG00000225879, ENSG00000225880, ENSG00000225905, ENSG00000225914, ENSG00000225920, ENSG00000225928, ENSG00000225931, ENSG00000225938,
ENSG00000225940, ENSG00000225943, ENSG00000225947, ENSG00000225969, ENSG00000225975, ENSG00000225978, ENSG00000225979, ENSG00000225981, ENSG00000225992, ENSG00000226005, ENSG00000226020, ENSG00000226025, ENSG00000226028, ENSG00000226032, ENSG00000226036, ENSG00000226038, ENSG00000226040, ENSG00000226041, ENSG00000226043, ENSG00000226048, ENSG00000226054, ENSG00000226055, ENSG00000226068, ENSG00000226074, ENSG00000226085,
ENSG00000226119, ENSG00000226133, ENSG00000226142, ENSG00000226149, ENSG00000226158, ENSG00000226160, ENSG00000226166, ENSG00000226183, ENSG00000226193, ENSG00000226200, ENSG00000226205, ENSG00000226212, ENSG00000226213, ENSG00000226226, ENSG00000226229, ENSG00000226239, ENSG00000226243, ENSG00000226253, ENSG00000226261, ENSG00000226268, ENSG00000226284, ENSG00000226301, ENSG00000226314, ENSG00000226330, ENSG00000226355,
ENSG00000226386, ENSG00000226389, ENSG00000226390, ENSG00000226396, ENSG00000226400, ENSG00000226412, ENSG00000226415, ENSG00000226419, ENSG00000226420, ENSG00000226425, ENSG00000226427, ENSG00000226432, ENSG00000226435, ENSG00000226440, ENSG00000226445, ENSG00000226455, ENSG00000226465, ENSG00000226466, ENSG00000226468, ENSG00000226472, ENSG00000226507, ENSG00000226510, ENSG00000226523, ENSG00000226537, ENSG00000226549,
ENSG00000226553, ENSG00000226557, ENSG00000226558, ENSG00000226564, ENSG00000226570, ENSG00000226580, ENSG00000226604, ENSG00000226632, ENSG00000226641, ENSG00000226644, ENSG00000226652, ENSG00000226659, ENSG00000226666, ENSG00000226668, ENSG00000226683, ENSG00000226693, ENSG00000226745, ENSG00000226747, ENSG00000226753, ENSG00000226755, ENSG00000226756, ENSG00000226767, ENSG00000226779, ENSG00000226781, ENSG00000226789,
ENSG00000226790, ENSG00000226803, ENSG00000226804, ENSG00000226808, ENSG00000226819, ENSG00000226822, ENSG00000226825, ENSG00000226838, ENSG00000226840, ENSG00000226843, ENSG00000226853, ENSG00000226856, ENSG00000226859, ENSG00000226862, ENSG00000226864, ENSG00000226886, ENSG00000226900, ENSG00000226905, ENSG00000226912, ENSG00000226933, ENSG00000226942, ENSG00000226944, ENSG00000226945, ENSG00000226952, ENSG00000226954,
ENSG00000226961, ENSG00000226964, ENSG00000226965, ENSG00000226967, ENSG00000226968, ENSG00000226972, ENSG00000226976, ENSG00000226977, ENSG00000226981, ENSG00000226986, ENSG00000226987, ENSG00000226989, ENSG00000227004, ENSG00000227008, ENSG00000227014, ENSG00000227015, ENSG00000227018, ENSG00000227028, ENSG00000227036, ENSG00000227038, ENSG00000227054, ENSG00000227068, ENSG00000227072, ENSG00000227077, ENSG00000227078,
ENSG00000227080, ENSG00000227081, ENSG00000227097, ENSG00000227110, ENSG00000227118, ENSG00000227123, ENSG00000227141, ENSG00000227159, ENSG00000227160, ENSG00000227175, ENSG00000227181, ENSG00000227195, ENSG00000227201, ENSG00000227203, ENSG00000227205, ENSG00000227212, ENSG00000227236, ENSG00000227243, ENSG00000227245, ENSG00000227248, ENSG00000227262, ENSG00000227264, ENSG00000227271, ENSG00000227288, ENSG00000227295
